centromere complex assembly (GO:0034508)
Caenorhabditis elegans, WormEnrichr library GO Biological Process 2018

Set type: genes annotated to a Gene Ontology biological process

Genes (11):
- mis-12 (uncharacterized protein)
- kbp-2 (Mediator of RNA polymerase II transcription subunit 21)
- hcp-4 (HoloCentric chromosome binding Protein)
- knl-3 (Kinetochore NuLl)
- nasp-1 (Protein NASP homolog 1)
- hcp-3 (Histone H3-like centromeric protein hcp-3)
- nasp-2 (Tetratricopeptide SHNi-TPR domain-containing protein)
- npp-5 (Nuclear pore complex protein 5)
- knl-1 (Outer kinetochore KNL1 complex subunit knl-1)
- kbp-1 (KNL (kinetochore null) Binding Protein)
- hcp-1 (HoloCentric chromosome binding Protein)
